# RNA lariat debranching enzyme activity

Organism: Arabidopsis thaliana
Source: Gene Ontology annotations
Aspect: molecular function
Evidence codes: IBA biological aspect of ancestor; IDA direct assay; IEA electronic annotation

Catalysis of the hydrolysis of branched RNA structures that contain vicinal 2'-5'- and 3'-5'-phosphodiester bonds at a branch point nucleotide.

Genes annotated directly (1):
- DBR1 (debranching enzyme 1): enables, IDA PMID:14570879; IBA; IEA

Identifier: GO:0008419
Parent terms: is a RNA endonuclease activity producing 5'-phosphomonoesters, hydrolytic mechanism
